Structure: muscle cell of abdominal 7 ventral oblique muscle 6
Species: Drosophila melanogaster
Database: Alliance of Genome Resources curated wild-type expression
Description: Any muscle cell (FBbt:00005074) that is part of some abdominal 7 ventral oblique muscle 6 (FBbt:00058735).
Identifier: FBbt:00000932
Synonyms: A7 VO6 cell
Parent terms: is a muscle cell of ventral oblique muscle 6; is a abdominal 7 ventral oblique muscle cell; part of abdominal 7 ventral oblique muscle 6

Genes expressed here (3):
- mtSSB (mitochondrial single stranded DNA-binding protein): (larval stage, protein expression) PMID:1460464
- nau (nautilus): (embryonic stage 14, immunohistochemistry) PMID:1902570; (embryonic stage 15, immunohistochemistry) PMID:1902570; 6 more
- Tl (Toll): (embryonic stage, in situ reporter) PMID:1505024
